Gene list: Neurotransmitter clearance
Species: Homo sapiens
Database: Harmonizome dataset Reactome Pathways 2024
Link: https://reactome.org/PathwayBrowser/#/R-HSA-112311
Set type: pathway
Association: protein-pathway associations from curated pathways
Measurement: association by literature curation

Genes (10):
ACHE, ALDH2, BCHE, COMT, LRTOMT, MAOA, SLC22A1, SLC22A2, SLC6A3, SLC6A4
